Organism: Homo sapiens
Source: Alliance of Genome Resources disease annotations
Evidence codes: IAGP association of genotype and phenotype

Associated genes (1):
- RSPO2 (R-spondin 2): implicated, IAGP

Disease: tetraamelia syndrome 2
A tetraamelia syndrome characterized by rudimentary or absent appendages, bilateral agenesis of the lungs, pulmonary vascular abnormalities, and dysmorphic features that has material basis in homozygous or compound heterozygous mutation in RSPO2 on chromosome 8q23.1.
Identifier: DOID:0112193
Synonyms: absence of upper and lower limbs with pulmonary hypoplasia; syndrome of tetraamelia with pulmonary hypoplasia; TETAMS2; tetraamelia syndrome 2 with pulmonary agenesis; tetra-amelia with pulmonary hypoplasia; tetraamelia with pulmonary hypoplasia
Parent terms: is a autosomal recessive disease; is a tetraamelia syndrome; is a Lung Agenesis
